Organism: Gallus gallus
Source: Gene Ontology annotations
Aspect: biological process
Evidence codes: IEA electronic annotation

Genes annotated directly: involved in, IEA (8):
- A0A8V0ZS95
- YTHDC2 (YTH domain containing 2)
- TBC1D20 (TBC1 domain family member 20)
- ZFYVE1 (zinc finger FYVE-type containing 1)
- STOM (stomatin)
- EEF1A1 (eukaryotic translation elongation factor 1 alpha 1)
- NUCKS1 (nuclear casein kinase and cyclin dependent kinase substrate 1)
- HSPA8 (heat shock protein family A (Hsp70) member 8)

GO term: host-mediated activation of viral genome replication
A process in which a host organism initiates, promotes, or enhances the normal execution of viral genome replication.
Identifier: GO:0044829
Synonyms: positive regulation by host of viral genome replication
Parent terms: is a host-mediated activation of viral process; is a host-mediated perturbation of viral genome replication
